nickel cation transport
Sus scrofa, Gene Ontology annotations

The directed movement of nickel (Ni) cations into, out of or within a cell, or between cells, by means of some agent such as a transporter or pore.

Identifier: GO:0015675
Parent terms: is a transition metal ion transport
Aspect: biological process
Evidence codes: IEA electronic annotation

Genes annotated directly (1):
- SLC41A2 (solute carrier family 41 member 2): involved in, IEA
